Organism: Nakaseomyces glabratus CBS 138
Source: Gene Ontology annotations
Aspect: cellular component
Evidence codes: IEA electronic annotation

Genes annotated directly: located in, IEA (49):
- CAGL0K05203g
- RAS1 (Ras family GTPase RAS1)
- STE11 (mitogen-activated protein kinase kinase kinase STE11)
- CAGL0G02453g
- CAGL0E06160g
- CAP2 (F-actin-capping protein subunit beta)
- CAGL0M10153g
- CAGL0L00385g
- CAGL0J05632g
- CAGL0F00671g
- CAGL0K03487g
- CAGL0I03498g
- CAGL0H03553g
- CAGL0F01397g
- CAGL0I09218g
- CAGL0F00517g
- CAGL0K12606g
- CAGL0F05269g
- CAGL0G02805g
- CBK1 (serine/threonine protein kinase CBK1)
- CAGL0K12892g
- CAGL0G08558g
- CAGL0G06358g
- CAGL0M05357g
- CAGL0G08822g
- CAGL0K08404g
- CAGL0G03047g
- CAGL0F05885g
- CAGL0B02035g
- CNB1 (calcineurin regulatory subunit B)
- CAGL0G03509g
- BMH1(B)
- CAGL0L08338g
- CAGL0A00891g
- CAGL0J05104g
- CNA1
- GAS2 (1,3-beta-glucanosyltransferase)
- CAGL0J03168g
- CAGL0J10450g
- CAGL0F04609g
- PHM4
- FKS1 (1,3-beta-D-glucan synthase)
- SKY1 (serine/threonine protein kinase SKY1)
- CAGL0F06545g
- CAGL0I09064g
- CAGL0J00693g
- CAGL0D05808g
- CAGL0G03773g
- CAGL0M11968g

Further genes annotated to more specific terms (38):
- CAGL0G06754g
- CAGL0J08228g
- CAGL0L07788g
- CAGL0H06281g
- CAGL0K10318g
- CAGL0H00891g
- SKT5 (Skt5p)
- CAGL0F07491g
- CAGL0I01188g
- CAGL0G10065g
- CAGL0J08206g
- CAGL0G04895g
- CAGL0E03564g
- CAGL0L04136g
- CAGL0I07249g
- CAGL0M11396g
- PFY1 (profilin)
- CAGL0J08888g
- ROM2 (Rho family guanine nucleotide exchange factor ROM2)
- CAGL0M01650g
- ACT1 (actin)
- CAGL0I02464g
- CAGL0K09790g
- CAGL0K01595g
- COF1 (cofilin)
- CRN1 (coronin)
- CAGL0M09361g
- CAGL0I00484g
- CAGL0G09735g
- RHO1 (Rho family GTPase RHO1)
- CKA2 (casein kinase 2 catalytic subunit CKA2)
- CAGL0J03872g
- CAGL0C02453g
- CAGL0E05940g
- CAGL0C05599g
- MKK1 (mitogen-activated protein kinase kinase MKK1)
- CAGL0F00275g
- CAGL0H10516g

GO term: cell division site
The eventual plane of cell division (also known as cell cleavage or cytokinesis) in a dividing cell. In Eukaryotes, the cleavage apparatus, composed of septin structures and the actomyosin contractile ring, forms along this plane, and the mitotic, or meiotic, spindle is aligned perpendicular to the division plane. In bacteria, the cell division site is generally located at mid-cell and is the site at which the cytoskeletal structure, the Z-ring, assembles.
Identifier: GO:0032153
Synonyms: cell division plane
Parent terms: is a cellular anatomical structure
Child terms with annotated genes: equatorial microtubule organizing center (3); division septum (16); actomyosin contractile ring (28); medial cortex (31); cleavage furrow (6); cleavage apparatus septin structure (5); medial membrane band (1)
